# urticaria

Organism: Rattus norvegicus
Source: Rat Genome Database disease ontology annotations
Evidence codes: ISO sequence orthology

A skin disease characterized by skin rash notable for pale red, raised and itchy bumps, located in the upper dermis.

Genes annotated directly (41):
- Spink5 (serine peptidase inhibitor, Kazal type 5): ISO from ClinVar PMID:11511292
- Kansl1 (KAT8 regulatory NSL complex subunit 1): ISO from ClinVar PMID:24056718
- Ptpn22 (protein tyrosine phosphatase, non-receptor type 22): ISO PMID:22722472
- Gnb2 (G protein subunit beta 2): ISO from ClinVar PMID:25741868
- Sod2 (superoxide dismutase 2): ISO PMID:12780723
- Ccr2 (C-C motif chemokine receptor 2): susceptibility, ISO PMID:23727176
- Champ1 (chromosome alignment maintaining phosphoprotein 1): ISO from ClinVar
- Il18 (interleukin 18): ISO from CTD PMID:18204966; ISO PMID:21692767; ISO PMID:24490166
- Alb (albumin): ISO from CTD PMID:8458210
- RT1-Hb-ps1 (RT1 class II, locus Hb, pseudogene 1): ISO from CTD PMID:16502481
- Ngfr (nerve growth factor receptor): ISO PMID:12653731
- Foxp1 (forkhead box P1): ISO from ClinVar PMID:25741868
- Gstm1 (glutathione S-transferase mu 1): ISO from CTD PMID:16433794; ISO PMID:16433794
- Fcer1a (Fc epsilon receptor Ia): ISO from CTD PMID:16502481
- Ltc4s (leukotriene C4 synthase): ISO PMID:19862937
- Scn2a (sodium voltage-gated channel alpha subunit 2): ISO from ClinVar
- Il1b (interleukin 1 beta): ISO from CTD PMID:12121561
- Rhog (ras homolog family member G): ISO from ClinVar PMID:9614181
- Hnmt (histamine N-methyltransferase): ISO from CTD PMID:20485159
- Ccr3 (C-C motif chemokine receptor 3): ISO PMID:15721839
- Mefv (MEFV innate immunity regulator, pyrin): ISO from ClinVar PMID:10090880
- Nlrp3 (NLR family, pyrin domain containing 3): susceptibility, ISO PMID:11687797
- Vcam1 (vascular cell adhesion molecule 1): ISO from CTD PMID:12121561
- Fasn (fatty acid synthase): ISO from ClinVar PMID:25741868
- Dnase1l3 (deoxyribonuclease 1L3): ISO from ClinVar PMID:25741868
- Bdnf (brain-derived neurotrophic factor): ISO PMID:21676041
- RT1-Bb (RT1 class II, locus Bb): ISO from CTD PMID:16502481
- Icam1 (intercellular adhesion molecule 1): ISO from CTD PMID:12121561
- Crp (C-reactive protein): ISO PMID:22348297
- Slc52a3 (solute carrier family 52 member 3): ISO from ClinVar PMID:25741868
- RT1-Db1 (RT1 class II, locus Db1): ISO from CTD PMID:20485159; ISO PMID:20559009
- Ccr5 (C-C motif chemokine receptor 5): ISO PMID:23727176
- Tgfb1 (transforming growth factor, beta 1): ISO from CTD PMID:19138248
- F2 (coagulation factor II, thrombin): ISO PMID:21488867
- Sele (selectin E): ISO from CTD PMID:12121561
- Slc20a2 (solute carrier family 20 member 2): ISO from ClinVar PMID:25741868
- Mpo (myeloperoxidase): ISO from CTD PMID:18204966
- Alox5 (arachidonate 5-lipoxygenase): ISO from CTD PMID:16502481
- Ikbkg (inhibitor of nuclear factor kappa B kinase regulatory subunit gamma): ISO from ClinVar PMID:25741868
- Adrb2 (adrenoceptor beta 2): susceptibility, ISO PMID:18159608
- Tnf (tumor necrosis factor): ISO from CTD PMID:12121561

Further genes annotated to more specific terms (10):
Il1rn, Rapgefl1, RT1-CE16, Phip, Tert, Nlrp12, Plcg2, Tnfrsf13b, Nlrc4, Irf2bpl

Identifier: DOID:1555
Synonyms: Hives; urticarias
Parent terms: is a Immediate Hypersensitivity; is a vascular skin disease
Child terms with annotated genes: Muckle-Wells syndrome (2); physical urticaria (1); chronic urticaria (4); familial cold autoinflammatory syndrome (5); familial cold autoinflammatory syndrome 3 (1); Melkersson-Rosenthal syndrome (1)
